Organism: Mus musculus
Source: Alliance of Genome Resources curated wild-type expression
Aspect: anatomical structure

Genes expressed here (2):
- Hoxb8 (homeobox B8): (TS19, RNA in situ) PMID:7915198
- Hoxb6 (homeobox B6): (TS19, RNA in situ) PMID:8104549

Structure: Tl1 vertebral pre-cartilage condensation
Identifier: EMAPA:19366
Parent terms: part of tail vertebral pre-cartilage condensation
